Organism: Homo sapiens
Source: Harmonizome dataset Allen Brain Atlas Prenatal Human Brain Tissue Gene Expression Profiles
Set type: tissue
Association: gene-tissue associations by differential expression of gene across tissues
Measurement: gene expression by microarray

High expression (413):
RASSF3, TBX1, SPRR2A, OTOA, SLC28A3, MEOX1, LOC100272216, RPL14, AKR1C4, OR6X1, SLC9A2, OR4K2, APOA5, FIGLA, LEFTY2, OMP, SSX3, CROCCP3, RPL23AP53, COL20A1, MBOAT4, ACTL7B, CDA, PLIN4, DNAH3,
PRR34, KLRC1, NUP210L, ZBED11, MYH13, UBE2G2, AMBP, CD70, USE1, STAB1, ITGA10, EDF1, HOXD12, NDUFB11, CLDN8, RPS2, PRSS12, RGS21, ZBTB26, RPL22, KRTAP27-1, FBXW10, TMT1B, DLGAP3, TGM3,
ZBTB5, NBPF22P, TATDN2, RPL23A, RPL18AP3, RPL36, KLRC2, RPLP1, SPRR2C, UFC1, MSRA, NACA4P, C6orf15, BCL6B, PCSK4, OR3A2, ZBTB1, ZNF160, SP7, SNHG29, PROKR1, GAL3ST4, MCCD1, CYP2C18, SPRR2E,
PCDHB4, PRDM10-DT, RPL29, RCSD1, TAS2R8, GAS5, RBM33, RPL23AP32, NACA2, PKN2, LOC401242, SPTBN2, SPHK1, CLDN2, ADM, USP17L25, ZBTB7A, SNHG8, BICRA, MAGEC1, BTF3, ICA1L, KRT17P5, KLK2, SGMS2,
CD27, DYNLL2, RPS2P32, VWCE, TRIM40, P2RY13, PPP1R3C, GYS2, UBA52, ROBO4, RPL13, SHANK2-AS3, VHRT, TPT1P8, NUCLEOLIN, GCM1, PTPN6, KDR, SNHG5, PIK3C2B, KRTAP5-1, RPL13AP6, STX6, ZNF300, RPL28,
SYNJ2BP, FCGBP, FLJ43681, KRT6C, GPATCH4, KRTAP4-3, LAMB1, LINC02870, XKR5, FAM223A, UQCRHP2, RPL29P2, SLC25A6, YBEY, FBL, SEMA3C, VSIR, CD79A, CHD2, GIP, FOXQ1, SEMA4D, LBX1, CRX, YBX1,
FER1L6-AS2, CBARP, ANGPTL4, SLFN12, REDIC1, SPPL2C, RPS10, RNF182, RTP3, TCF7, PALS2, S100Z, LINC00442, RPL13AP5, KIR2DL4, PIK3AP1, OR7C2, HHLA2, GPR34, FOXF2, APLN, VCY, DCC, PPP2R2B, CABLES2,
ATP5MC2, PHOX2A, LOC643441, SPANXA2-OT1, LOC100287430, IL17F, LCP1, TARP, CCM2L, KIF12, ZC3HC1, CALML6, RACK1, RPS14, UQCRBP1, SPRR2D, LBP, LOC148430, HCN2, DPY19L1, SLC17A4, HLA-F-AS1, TMED6, EPOP, FTH1,
KCNV2, WDR38, ZNF236, SORBS1, CCND1, MIDEAS, AFM, COBL, VWA1, RPS5, OR1L3, ZNF449, FLJ25758, RAC3, TSPAN8, TAF1D, TM6SF2, ANP32AP1, DPEP2, TPT1, GLTPD2, HHLA1, TP73, PLAU, DCT,
TTTY13, CLEC9A, TSC22D1, FCRL5, MYL6B, DEFB136, ASB16, STRA6, SEPTIN9, TRPC5OS, P2RY12, FHL5, PAH, PALD1, PTPN4, EIF3G, LOC100130264, TXNDC16, OR10A6, GIMAP1, CD3D, IL37, SSR4, ELOB, RPS26P11,
SOBP, CYP2A6, BEST4, CCDC150, MYH7B, TMSB4XP8, H1-7, RALBP1, ADORA2A, OTUD7A, SH3PXD2A, HDHD5-AS1, PTRHD1, OR2AG2, HCG26, TAF3, TM4SF18, ITK, LINC02914, DLX3, ZNF157, INSYN2B, SRARP, TGM6, ADGRL4,
CEACAM20, ID1, CXCL16, XAB2, ADGRF2P, VAX2, FSCB, AKR1C6P, OR9Q2, MMP7, MYH9, NOSTRIN, PDIK1L, AVP, ACVRL1, HIGD1C, CHAF1A, DISP3, FOXS1, UACA, C20orf141, CPLX3, UXT, CSTF3, FOXF1,
MARF1, ARHGAP42, ZNF843, CYTH1, C1QTNF9, TMEM185A, ICAM2, HMGA1, CACNA1S, MGAT5, MYH1, HERC2P2, CLDN16, PLXNA2, LINC02897, ZSWIM6, SPOCD1, TSSK1B, MRGPRE, RPL36AL, MYLK2, HNRNPA1P12, TRPV3, GPR3, PYGO1,
PHF12, KRT81, NKX2-5, PAPPA2, SPANXN4, HCST, CTRB2, HSD17B4, EIF5B, LMOD1, LOC648771, MT1F, BTF3P11, LOC729409, C3orf85, NFKBID, SACK1B, ROCK1, CLDN3, ZNF221, HNRNPA1P60, MYL10, CIROZ, AADACL4, CSPG4,
PCDHB14, TRABD, OR10A2, CRACR2A, KLHL18, PIP, AFAP1L1, AKAP4, PDGFRA, LRRC41, TAS2R50, PNPLA7, GJA5, FLJ33534, EMCN, FBXO38, RAB20, DDX3Y, RPL26, OSBP, HNRNPA1, CLUHP3, RPL23AP7, TMEM151A, ETS1,
ZNF133, LOC389607, CD1E, SLED1, EN1, PDZK1IP1, CASP12, ZNF579, A2M, RPS15, TMEM150B, SPINK8, CLLU1-AS1, TGFBR2, LOC645769, LSP1, KRTAP5-9, C20orf202, APLNR, FNDC8, ABHD14B, ALDH18A1, PFDN5, NKX2-8, SLC10A2,
WDR37, OR11H1, ADGRE3, FTL, PHF7, PADI4, KIRREL2, HTR2B, OR5L2, FTMT, BBLN, CASQ2, TPT1P9

Low expression (242):
TMEM116, HSPA1L, SLC35E3, GPR88, LOC100130691, ESPNL, NUP50, ZC3H14, CFAP144P1, NPHP4, FLCN, PKP3, SLC35F6, HSD11B2, KPNA4, AIFM2, ZNF391, MYLK4, UBE3C, RTL9, NUBPL, SPAG16, PABPC5, EEF2K, LOC100049716,
SIAE, PRKAR2A, HGSNAT, H4C3, ICMT, RANBP10, TPST1, CENPS, SPATA33, PIGB, TMEM42, TMEM231, LOC729973, CENPO, CA5BP1, OR14I1, PPM1K, OOEP, HDHD2, GIPC1, CDK14, GCAT, SPRN, CDC42EP4, FN3KRP,
C3orf62, THAP6, RASSF4, C1QTNF2, RAB36, ENTPD2, TIRAP, MTHFS, ARL6IP1, ANAPC13, DYNC2I2, DND1P2, CTSL, TTC4, RRAGC, FLRT3, HSPA8, OGFOD2, OIP5-AS1, AOC2, CCR6, RBBP7, LOC728613, AFG2A, TLK1,
RLN3, CTSL3P, ABRAXAS2, CCT4, NEURL3, TPD52L2, DNAL1, DNAAF19, GPC1, METTL6, GFM2, WDPCP, SPDYE1, LINC00652, C8orf44, C2orf76, CATSPER2P1, RBM41, AGGF1, TCTN1, HAND1, LINC00602, DKFZp434L192, PLOD3, IQCC,
IFRD2, RNF13, TMEM176A, PIK3R5, MMP9, VPS33A, PFN2, YWHAQ, ORC5, OAZ1, ZNF839, NRP2, SLC66A2, FLVCR1, TARS2, SLC66A1, METTL2B, BNIP1, SIRAL2, PGAM5, MAPK8IP1, DONSON, ANKRD42, CUEDC1, ORC3,
ADAMTS1, FUT8, AKR1E2, HMGCS1, CLXN, ACTR3C, NAPSA, STK39, CFAP91, ANO2, SOCS3, ACP5, NFX1, LRRC34, CPNE2, SCNN1B, KCNH7, CDR2, PIAS2, TIMM23, SCO1, IFFO1, TMEM18, SERPINB10, NR2C1,
RPE65, EID1, FAM149B1, DIS3L, XPNPEP3, CYP7B1, BMAL1, SPTLC2, NAA38, FBXW5, BCKDHB, THSD4, POLR3G, CRYGN, SERTAD3, URB1, SESN2, LOC284837, LOX, PRKRIP1, ALPL, JAK2, CDADC1, TCTN3, TMIE,
PPP1R12C, CFAP418, PIK3R1, KLLN, TFCP2, MED24, DHRS11, NOS1, LY6G6F, DSG2, ZDHHC21, ZNF549, ERAP1, LRRC57, CPSF4, TSC22D3, FAM228B, SNAPC5, RMDN3, ATP23, ZNF485, C1orf159, LYRM2, PPP2CB, PIRT,
EEF1A1P24, PRUNE1, FLYWCH1, MOV10L1, FBXO30, MAPK4, LOC730101, LINC00671, PIGY, ABCC1, ACAT2, EIF3J-DT, SYAP1, EVA1C, SFI1, ATP9B, PIN1, PRPH2, TBCB, FGF14-AS2, OGG1, ANKRD54, ZNF346, RASL11A, EPDR1,
CARD19, UBL5, CFAP119, REG1B, MIA, LINC00339, GPR135, C2orf92, PEF1, COQ7, PLA2G4D, MOSPD2, LIN52, GPATCH2, NR1H3, PNMA1, MCRS1

Set: IZ in caudal cingulate cortex
